phosphoribosylaminoimidazole carboxylase activity
Canis lupus familiaris, Gene Ontology annotations

Catalysis of the reaction: 5-amino-1-(5-phospho-D-ribosyl)imidazole-4-carboxylate + 2 H+ = 5-amino-1-(5-phospho-D-ribosyl)imidazole + CO2.

Identifier: GO:0004638
Parent terms: is a carboxy-lyase activity
Aspect: molecular function
Evidence codes: IEA electronic annotation

Genes annotated directly (1):
- PAICS (phosphoribosylaminoimidazole carboxylase and phosphoribosylaminoimidazolesuccinocarboxamide synthase): enables, IEA
